Disease: Influenza due to Influenza A virus subtype H7N9
Species: Homo sapiens
Database: DisGeNET, all sources
UMLS: C3665951
Class: Disease or Syndrome

Score below 0.1, mostly text-mined (6):
IFNA1, IFNA13, KLRB1, TLR5, TMPRSS2, KPNA6
